VWF-dependent platelet-collagen conversion (VDDPCC)
Therapeutic Target Database, clinical trial target



Drugs by highest clinical status
Phase 2: Saratin (inhibitor)
